Organism: Homo sapiens
Source: Harmonizome dataset COSMIC Cell Line Gene CNV Profiles
Set type: cell line
Association: gene-cell line associations by copy number variation of gene across cell lines
Measurement: copy number variation by microarray

Low copy number (3):
- ELF5 (E74 like ETS transcription factor 5)
- UGT2B28 (UDP glucuronosyltransferase family 2 member B28)
- UGT2B15 (UDP glucuronosyltransferase family 2 member B15)

Set: UACC-62
